Organism: Rattus norvegicus
Source: Gene Ontology annotations
Aspect: cellular component
Evidence codes: IEA electronic annotation

Genes annotated directly (3):
- Lama5 (laminin subunit alpha 5): part of, IEA
- Lamb2 (laminin subunit beta 2): part of, IEA
- Lamc3 (laminin subunit gamma 3): part of, IEA

GO term: laminin-523 trimer
A laminin complex composed of alpha5, beta2 and gamma3 polypeptide chains.
Identifier: GO:1990340
Synonyms: laminin-15 complex; laminin-523
Parent terms: is a laminin trimer
